# Uniparental disomy paternal chromosome 14

Organism: Homo sapiens
Source: Enrichr library Rare Diseases GeneRIF ARCHS4 Predictions
Set type: genes associated with a disease
Resource: https://www.ncbi.nlm.nih.gov/gene/about-generif

Genes (200):
TRO, RPL27AP8, RP1-52D1.1, CTD-2218G20.1, H3P6, CTD-2086L14.1, PRDM16, MAGED4, CNTFR, RP11-383G10.3, ZIC1, EMX1, NIPSNAP1, RP11-306I1.1, MAGED1, KLHDC8A, MPPED2, RPS16P9, DDAH2, RPL3P4, SIX5, ISLR2, CTA-276O3.4, TMSB15A, SP8,
CDON, TTC3, PCDH19, RP11-107F6.4, AC004754.3, POU3F3, DCHS1, CHCHD6, FAM171A2, SOX11, RP11-195C7.2, SYT10, RPS15AP38, EFNB1, EFS, CRYBA4, TLE4, SCUBE1, AC005786.3, FZD8, EEF1GP4, PRR36, UBE2E3, CELF3, SOX3,
CASTOR3P, RPL13AP, RP11-53I6.1, ZNF521, WSB1, RPS15AP40, GHRH, ARVCF, FEZF2, SALL2, RPS15AP12, CELF5, RP11-395M19.1, SPRY1, CKB, NFKBIL1, BEGAIN, ELFN1, BTBD17, DTX3, HPSE2, ST6GALNAC5, RP11-478C6.4, GAL3ST4, RP11-328L11.1,
PNMA8A, NDN, TCTN2, RP13-258O15.1, FZD3, MDK, RCN2, DPYSL4, ZNF618, IL17RD, ANKRD26, DPYSL5, ZFHX4, RNF175, AC007365.4, ZC3H6, PALM, MEX3A, EFR3B, RPL17P25, RPS20P24, AC069154.4, RP11-321C24.4, CRB2, TUBB3,
CTD-3105H18.5, ARHGAP44, MAGED4B, COL4A6, MACROH2A2, HNRNPA1P40, RP11-255I10.1, MOXD1, DIO3, CSRP2, RP11-296O14.1, SLIT2, ENKD1, DLK1, ARMH4, FGF17, SEPTIN3, RP11-44M6.3, LHX2, VAX1, CCDC8, IGFBP2, MTCL3, PGM5P2, RP11-325O24.5,
RPL36AP39, CNN3, RFX3, NEDD4L, MRPS21P1, HES6, GPC2, MAGED2, RPL13, RP11-366M4.17, CAPN6, RPL17P37, SIX3, DHX57, KB-1247B1.1, EMX2, AC093106.6, ST8SIA2, NLGN3, SYT11, CTXN1, TMEM98, CTB-50L17.2, KLHDC8B, PCDHB2,
HSD11B1L, GLI3, SOX1, TTYH1, SRGAP3, FO538757.1, AC017080.1, RPS15AP11, GTPBP3, TSPAN18, RP11-67P15.1, MAP6, ZNF663P, AC005534.6, BMPR1A, AGPAT4, EPHA4, BOC, CHD7, HES4, RRN3P3, RP11-157D18.2, AC079150.2, FEZF1, LEMD1,
CDH2, CFAP210, DEFB109A, HES5, MEGF10, RIC3, ZIC4, RP11-302F12.1, COL2A1, RP4-591B8.2, AC136289.1, CNIH2, GALNT16, SNRPEP7, CCDC74A, RPL13P, MAGEF1, MARCKSL1, SMOC1, FGF8, TUBB2B, AC012671.2, DMRTA1, CENPV, ZSCAN18
